Organism: Xenopus tropicalis
Source: Alliance of Genome Resources disease annotations
Evidence codes: IEA electronic annotation

Associated genes (10):
- clpb (ClpB family mitochondrial disaggregase): implicated via orthology, IEA based on CLPB (Hsa)
- copz1 (COPI coat complex subunit zeta 1): implicated via orthology, IEA based on COPZ1 (Hsa)
- csf3r (colony stimulating factor 3 receptor): implicated via orthology, IEA based on CSF3R (Hsa); IEA based on csf3r (Dre) | marker via orthology, IEA based on CSF3R (Hsa)
- dbf4 (DBF4 zinc finger): implicated via orthology, IEA based on DBF4 (Sce)
- dbf4b (DBF4 zinc finger B): implicated via orthology, IEA based on DBF4 (Sce)
- gfi1 (growth factor independent 1 transcription repressor): implicated via orthology, IEA based on Gfi1 (Mmu)
- hax1 (HCLS1 associated protein X-1): implicated via orthology, IEA based on hax1 (Dre)
- prtn3 (proteinase 3): marker via orthology, IEA based on ELANE (Hsa)
- sec61a1 (Sec61 translocon alpha 1 subunit): implicated via orthology, IEA based on SEC61A1 (Hsa)
- srp68 (signal recognition particle 68kDa): implicated via orthology, IEA based on SRP68 (Hsa)

Further genes annotated to more specific terms (6):
g6pc3, jagn1, srp54, vps45, was, cxcr2

Disease: severe congenital neutropenia
A neutropenia characterized by a maturation arrest of granulopoiesis at the level or promyelocytes and early onset of severe bacterial infections.
Identifier: DOID:0050590
Synonyms: congenital neutropenia; primary neutropenia; severe infantile genetic agranulocytosis; severe infantile genetic neutropenia
Parent terms: is a physical disorder; is a neutropenia
Child terms with annotated genes: severe congenital neutropenia 13 (1); X-linked severe congenital neutropenia (1); severe congenital neutropenia 7 (1); autosomal dominant severe congenital neutropenia (3); severe congenital neutropenia 5 (1); severe congenital neutropenia 3 (1); severe congenital neutropenia 6 (1); severe congenital neutropenia 4 (1)
